cellular macromolecule catabolic process (GO:0044265)
Saccharomyces cerevisiae, YeastEnrichr library GO Biological Process 2018

Set type: genes annotated to a Gene Ontology biological process

Genes (22):
- SSD1 (mRNA-binding translational repressor SSD1)
- NUC1 (ribonuclease)
- SNA2 (Sna2p)
- DIS3 (exosome catalytic subunit DIS3)
- HSL1 (protein kinase HSL1)
- PNG1 (peptide-N4-(N-acetyl-beta-glucosaminyl)asparagine amidase)
- HSL7 (protein arginine N-methyltransferase)
- DBR1 (RNA lariat debranching enzyme)
- MCK1 (serine/threonine/tyrosine protein kinase MCK1)
- SNA3 (Sna3p)
- SKP2 (putative SCF ubiquitin ligase complex subunit SKP2)
- RNH203 (Rnh203p)
- RNY1 (ribonuclease T2)
- SUV3 (ATP-dependent RNA helicase SUV3)
- MTR4 (ATP-dependent RNA helicase MTR4)
- SKI2 (SKI complex RNA helicase subunit SKI2)
- RNH1 (RNA-DNA hybrid ribonuclease)
- RNH202 (Rnh202p)
- DSS1 (exoribonuclease II)
- LCL3 (Lcl3p)
- ASK10 (Ask10p)
- CDC28 (cyclin-dependent serine/threonine-protein kinase CDC28)
